# cancellous bone

Organism: Homo sapiens
Source: TISSUES (Jensen lab), knowledge channel; confidence from 1 to 5
Aspect: BrendaTissueOBO

Bone substance made up of thin intersecting lamellae, usually found internal to compact bone.

Genes annotated directly: confidence 4, UniProtKB-RC (4):
- AEBP1 (AE binding protein 1)
- IFI44L (interferon induced protein 44 like)
- NID2 (nidogen 2)
- TRIB2 (tribbles pseudokinase 2)

Identifier: BTO:0001700
Parent terms: part of bone
